Factor: eve (even skipped)
Species: Drosophila melanogaster
Database: GTRD 18.06
Method: at least one ChIP-seq meta-cluster of the factor in the promoter, -1000 to +100 bp from the transcription start site

Bound genes (12):
CG3253, osp, CG8788, CG44286, fok, peb, CG4049, org-1, Vps33B, Rgl, Fur1, alc
